# Pancreas Function - Delta Cell

Organism: Homo sapiens
Source: PathWhiz, Enrichment Map gene sets

Genes (6):
- ABCC8 (ATP binding cassette subfamily C member 8)
- CACNA2D2 (calcium voltage-gated channel auxiliary subunit alpha2delta 2)
- CACNA1A (calcium voltage-gated channel subunit alpha1 A)
- SST (somatostatin)
- SLC2A2 (solute carrier family 2 member 2)
- CACNB1 (calcium voltage-gated channel auxiliary subunit beta 1)

Identifier: PW122406
